Organism: Homo sapiens
Source: Enrichr library PFOCR Pathways 2023
Set type: genes read from a pathway figure of a published paper
Resource: https://pfocr.wikipathways.org/

Genes (14):
- ABCA2 (ATP binding cassette subfamily A member 2)
- AGA (aspartylglucosaminidase)
- GAA (alpha glucosidase)
- GALC (galactosylceramidase)
- GALNS (galactosamine (N-acetyl)-6-sulfatase)
- GBA1 (glucosylceramidase beta 1)
- GNS (glucosamine (N-acetyl)-6-sulfatase)
- GUSB (glucuronidase beta)
- IDS (iduronate 2-sulfatase)
- IDUA (alpha-L-iduronidase)
- LARS1 (leucyl-tRNA synthetase 1)
- NAGA (alpha-N-acetylgalactosaminidase)
- NAGLU (N-acetyl-alpha-glucosaminidase)
- NAGPA (N-acetylglucosamine-1-phosphodiester alpha-N-acetylglucosaminidase)

Gene set: PMC4519954 F12
Study: PMC4519954
